Organism: Homo sapiens
Source: Harmonizome dataset GO Biological Process Annotations 2025
Set type: biological process
Association: gene-biological process associations from curated gene annotations
Measurement: association by literature curation

Genes (261):
ABCA7 ADAM8 ADRA1A ADRA1B ADRA1D ADRA2A ADRA2B ADRA2C ADRB1 ADRB2 ADRB3 AGER ALOX12B APIP APP ARHGEF5 ARHGEF7 ATP6AP2 AVPI1 AVPR1B BCAR3 BMP2 BUB1B-PAK6 CARTPT CAV1
CAV2 CAV3 CCM2 CD24 CD4 CD40 CD74 CD81 CEACAM1 CHRFAM7A CLEC7A COPS5 CRIPTO3 CSF1R CX3CL1 DAB2IP DAG1 DHX33 DRD1 DRD5 DUSP12 DUSP13B DUSP16 DUSP19 DUSP2
DUSP28 DUSP29 DUSP3 DUSP4 DUSP5 DUSP6 DUSP8 EDN1 EGF EGFR EIF2AK2 EPGN EPHA2 EPHA7 EPHA8 EPHB1 ERBB2 ERBB3 ERBB4 ERP29 F2R F2RL1 FASN FCRL3 FGF1
FGF10 FGF13 FGF16 FGF17 FGF18 FGF19 FGF20 FGF21 FGF22 FGF23 FGF3 FGF4 FGF5 FGF6 FGF7 FGF8 FGF9 FGFR1 FGFR2 FGFR3 FLT1 FLT3 FLT4 FN1 FZD7
GBA1 GDF15 GFRAL GHRL GPER1 GPR101 GPR37 GPR37L1 GRAP GRAP2 GRB2 GREM1 GRM4 GSDME GSTP1 HLA-DRB1 HMGB1 HRAS IAPP IGF1 IGF1R IGF2 IGFBP6 IL11 IL1A
IL1B IL6 IL6R INAVA INS INSR IQGAP1 JCAD KCTD11 KDR KIT KSR1 LAMTOR1 LAPTM5 LAX1 LEP LGALS9 LIF LILRA5 LILRB4 LPAR1 LYN MADD MAP2K1 MAP2K2
MAP4K1 MAP4K4 MAPK1 MAPK3 MAPK8IP1 MAPK8IP2 MAPK8IP3 MDFI MDFIC MDFIC2 MEF2C MINK1 MMACHC MOCOS MYDGF MYOC NBR1 NEK10 NF1 NOD2 NTF3 NTRK2 NTRK3 P2RX7 PAGE4
PAK4 PDGFA PDGFB PEBP1 PECAM1 PELI2 PER1 PHB2 PHLPP1 PIK3CB PIK3R2 PKHD1 PKN1 PKN2 PLA2G1B PLCG2 PP2D1 PPARG PPEF2 PPIA PPP3CA PRDM11 PRDM15 PRKCD PSMD10
PTPN6 PTPRC PTPRJ RAP2A RASGRP1 RET RIT2 RNASE3 RNF41 ROCK1 ROCK2 ROS1 RRAS RYK SACK1D SBNO1 SEPSECS SH2B3 SH3GL2 SHC1 SHOC2 SLCO3A1 SMIM29 SMPD1 SOD1
SOS1 SOX2 SPNS1 SPRED1 SPRED2 SPRY3 STK24 STK4 STK40 STYX STYXL2 SYK TAOK2 TAOK3 TBX1 TEK TGFA TGFB1 TGFBR3 THPO TLR9 TMEM106A TNF TNIK TRAF7
TRIM5 ULK4 VEGFA VRK2 WDR54 WNT4 WNT5A WWC1 YWHAZ ZDHHC17 ZNF622

Gene list: regulation of MAPK cascade
Any process that modulates the frequency, rate or extent of signal transduction mediated by the MAP kinase (MAPK) cascade. (Gene Ontology, GO_0043408)
Link: http://amigo.geneontology.org/amigo/term/GO:0043408
